# miglitol

Organism: Homo sapiens
Source: Probes & Drugs

Targets (13):
- AGL (amylo-alpha-1,6-glucosidase and 4-alpha-glucanotransferase): biochemical pActivity 6.41
- AGLA: biochemical pActivity 4.24
- GAA (alpha glucosidase): inhibitor, antagonist; biochemical pActivity 6.46; cellular pActivity 6.0
- GANAB (glucosidase II alpha subunit): antagonist
- GANC (glucosidase alpha, neutral C): antagonist
- GBA1 (glucosylceramidase beta 1): biochemical pActivity 4.08
- GLB1 (galactosidase beta 1): biochemical pActivity 4.0
- LCT (lactase): biochemical pActivity 4.3
- MAL12: biochemical pActivity 4.46
- MAL32: biochemical pActivity 4.46
- MAL62: biochemical pActivity 4.46
- MGAM (maltase-glucoamylase): inhibitor, antagonist; biochemical pActivity 6.0; drug target
- PDGFB (platelet derived growth factor subunit B): biochemical pActivity 6.3
